# negative regulation of cellular response to hepatocyte growth factor stimulus

Organism: Gallus gallus
Source: Gene Ontology annotations
Aspect: biological process
Evidence codes: IEA electronic annotation

Any process that stops, prevents or reduces the frequency, rate or extent of cellular response to hepatocyte growth factor stimulus.

Genes annotated directly (1):
- ADAMTS12 (ADAM metallopeptidase with thrombospondin type 1 motif 12): involved in, IEA

Identifier: GO:2001113
Synonyms: negative regulation of cellular response to HGF stimulus
Parent terms: is a negative regulation of cellular response to growth factor stimulus; is a regulation of cellular response to hepatocyte growth factor stimulus
Regulates: negatively regulates cellular response to hepatocyte growth factor stimulus
